# PPHLN1

Organism: Homo sapiens
Source: Enrichr library BioPlex 2017
Set type: proteins that physically interact with the named protein or belong to its complex
Resource: http://bioplex.hms.harvard.edu/

Genes (14):
AP2M1, APOBEC3D, CLK2, CLK3, HNRNPLL, KLHL40, L3MBTL1, LGALS3BP, NXF2, P4HA3, SKAP1, ZC3H18, ZFC3H1, ZNF597
